# lamellipodium

Organism: Caenorhabditis elegans
Source: Gene Ontology annotations
Aspect: cellular component
Evidence codes: IBA biological aspect of ancestor; IDA direct assay; IEA electronic annotation

A thin sheetlike process extended by the leading edge of a migrating cell or extending cell process; contains a dense meshwork of actin filaments.

Genes annotated directly (6):
- abi-1 (SH3 domain-containing protein): is active in, IBA | located in, IEA
- crml-1 (CARMIL pleckstrin homology domain-containing protein): is active in, IBA
- dbn-1 (DreBriN 1/DreBriN-like (where Drebrin is from Developmentally REgulated BRaIN protein) family homolog): is active in, IBA
- F54F2.7 (uncharacterized protein): is active in, IBA
- laf-1 (ATP-dependent RNA helicase laf-1): located in, IEA
- mig-10 (Abnormal cell migration protein 10): located in, IDA PMID:16563765

Identifier: GO:0030027
Parent terms: is a plasma membrane bounded cell projection; part of cell leading edge
